Organism: Homo sapiens
Source: Enrichr library Rare Diseases AutoRIF ARCHS4 Predictions
Set type: genes associated with a disease
Resource: https://amp.pharm.mssm.edu/geneshot/

Genes (200):
LMNA, ATP13A3, SLC12A4, KIF1C, GRN, TSPAN4, PALM2AKAP2, DAPK3, SPTBN1, PLXND1, CYFIP1, APH1A, CNOT12, PLEKHM2, ACADVL, SPHK1, GNS, MAN2B1, SZRD1, IL13RA1, NUCB1, NOMO1, TGFBR2, DNASE1L1, TJP2,
ILRUN, MYO9B, ISY1-RAB43, GAA, EHD4, EHBP1L1, NID1, TRIP12, CHPF2, MYH9, SUPT6H, ALDH4A1, ZDHHC5, DLST, ENG, EIF4G1, AKT1, ANO6, PHRF1, OGDH, GNAI2, MGAT1, FOSL2, MAPKAP1, KIF13A,
ARHGAP31, SIRPA, MMP14, TIMP2, GALNT2, ECE1, CLIC4, ABCD1, RAPGEF1, EPHX1, CLPTM1, ARHGEF10L, CRTAP, FURIN, LAMP1, TBC1D2B, ANXA11, TNIP1, UPF1, PVR, TGOLN2, CTSZ, KDM5C, SCAF1, PSAP,
MPRIP, P4HB, LASP1, TAOK2, MGAT4B, GRINA, NIBAN2, RRBP1, TPCN1, RRAS, MAP4, SLC38A10, TNS3, MFN2, ATP2A2, CMTR1, PPP1R12C, PNPLA6, LRRC59, ABCC1, GSN, LRP10, TOM1, H6PD, CERS2,
ARHGEF2, SBNO2, C1R, TFE3, KHNYN, WDR1, PICALM, CTSD, MAPKAPK2, CLUH, GANAB, LAMB2, RXRA, TLN1, ANKRD52, ATRN, PXDC1, NOP9, C1S, SEPTIN9, TRIP10, SDF4, AKT1S1, FAM20C, WDR81,
HDLBP, ZSWIM8, SMG5, ERF, TMEM63B, SLC4A2, NAGLU, ARHGEF11, SLC39A7, CAPNS1, INPPL1, STEAP3, ATXN7L3, TSPAN9, EPAS1, FLII, ACTN4, SORBS3, PFKFB3, TMEM127, MYO1C, OGFR, GLUD1, ZYX, SEC61A1,
GAK, BLTP2, IGF2R, NFE2L1, FNDC3B, SPSB1, FCGRT, PRKACA, NDST1, CENPB, MYO1E, SETD7, NCOR2, RAB5C, MINK1, CEBPB, PPARD, DNM2, ANAPC2, ACTN1, FLNA, AGPAT3, TBC1D9B, CHMP4B, CD81,
CDC42BPB, SNX9, ADIPOR2, LAMC1, MOGS, ABL1, RAB35, ZC3H7B, SH3PXD2A, TRIM25, HTRA1, ANXA6, ZNF710, TMBIM1, APLP2, ITGB5, PACSIN2, LRP1, SNX33, TPM4, SURF4, FAM120A, INF2, TPD52L2, PLXNB2

Gene set: Cystic hygroma
